Relations of Homo sapiens ZNF486 in curated interaction databases, through Pathway Commons

ZNF486 interacts with APP (BioGRID) [PMID 21244100].